Organism: Homo sapiens
Source: ChEA3 tissue library, fibroblast
Content: genes co-expressed with the factor in samples of this tissue

Co-expressed genes (300):
INPPL1, FKBP10, DNAJB2, CD151, MLLT1, NUCB1, ANAPC2, WDTC1, AP2A1, MINK1, ABCA2, PLXNB2, EHBP1L1, CD99L2, CNOT12, POFUT2, RUSF1, SLC38A10, PPP1R9B, PPP1R12C, GNB2, ADCY6, RING1, MGAT4B, SLC39A7,
CTIF, UBXN6, TMEM259, MRC2, HNRNPUL2-BSCL2, CLSTN1, ZC3H7B, APH1A, LAMP1, RAB11FIP3, USP20, GALNT2, SH3GLB2, GRINA, LAMB2, EML3, TFE3, SCAF1, EXOC7, DLST, PRKCSH, TBKBP1, ZBTB22, ARHGEF25, SDF4,
CHPF2, GIPC1, TAOK2, TSC22D4, STX5, USF2, PTPA, TMEM240, NDST1, MAN2B1, ARFGAP1, NFE2L1, CIC, SCYL1, ATF6B, NIBAN2, TBC1D9B, SLC4A2, DMPK, FBRS, LENG8, ANXA6, ZSWIM8, CTDSP1, MAPKAPK2,
MLLT6, MAN1B1, CTSZ, GANAB, MOGS, FKBP8, CEP170B, ATXN7L3, BTBD2, ZER1, GPR107, LZTS2, ZNF865, ADGRA2, PACS1, ORMDL3, TLE5, GNAI2, LASP1, KIRREL1, NLGN2, SPEG, CD81, NUMA1, SLC2A4RG,
P4HB, PRKACA, SYDE1, GDI1, ZDHHC8, LMF2, GNA11, MEGF8, RRBP1, RAB5C, TMEM250, EVI5L, WIZ, DVL3, SNRNP70, ABL1, ARHGAP23, KIFC2, MAST2, MAP7D1, EMILIN1, AP2A2, TMED9, C15orf62, ERF,
TRAF7, FLNA, CDC42BPB, ZNF512B, PPP6R1, SIX5, ADAM15, ABR, ATN1, DAPK3, MYO1C, CUL7, ARAP1, CNTNAP1, CMTR1, RFNG, LZTR1, SEC61A1, FURIN, CIZ1, ZBTB7B, BAG6, AKT1S1, ACADVL, ARHGDIA,
DLG4, LTBP3, NAGLU, ARHGEF2, NELFB, TIMP2, RAB11FIP5, PPP6R2, CTDSP2, CLPTM1, CHTF8, SRC, ULK1, CHD3, RGP1, TMEM129, GBF1, LRP1, CDC42EP1, RAB35, ISY1-RAB43, BCL9L, AKT1, PPP1R18, MIB2,
ZBTB47, LRP10, CUEDC1, GRK2, TMEM184B, TNRC18, PLXND1, SELENON, PLEKHM2, UBE2Z, CAMTA2, KCTD11, CALCOCO1, GPC1, TESK1, ERGIC1, ATRN, GPSM1, UPF1, ZFAND3, RARA, TBC1D2B, PNPLA6, ADD1, PIEZO1,
TEKTIP1, SBNO2, ARHGEF1, PKD1, CSNK1G2, AP1S1, HDAC7, MPRIP, PTMS, PI4KA, RAI1, PHF1, CHPF, SORBS3, RPS6KA4, U2AF2, SLC35E2B, PTK7, TNK2, TNS2, INF2, PPDPF, ZMIZ2, P3H3, MAP2K2,
ST6GALNAC6, SLC12A4, NCOR2, MGRN1, PLXNA1, PFKL, SUPT5H, RIC8A, PIP5K1C, OSBPL5, SYMPK, BCL2L2, COL16A1, SERPINH1, INTS1, ATP8B2, SLC66A2, TAB1, ZNF358, PCDHGC3, RAB1B, LDB1, GSK3A, CERCAM, ANKRD52,
TSPAN17, HDAC10, AGPAT1, PIP4K2B, MAPK8IP3, STIM1, SEC16A, MEF2D, COL1A2, SKI, GNAS, KDELR1, ACTN4, ARHGEF17, KCTD17, LEMD2, RBCK1, G6PD, PEX5, ECE1, CAVIN1, MGAT1, KLF16, ACIN1, MYO9B,
NEURL4, UBTF, DCTN1, APP, PKN1, IGFBP4, TLN1, YKT6, TYK2, MBTPS1, SH2B1, CTDNEP1, HOMER3, HDAC5, ACAP3, NSMF, CENPB, INO80E, SENP3, UBALD1, ZBTB4, HGS, MXRA8, GNB1, RP11-1212A22.1

Transcription factor: RXRB (retinoid X receptor beta)
